labial segment
Drosophila melanogaster, FlyBase phenotype annotations (phenotypic class, or the anatomical structure affected)

Most posterior of the gnathal segments. In the adult it bears a pair of fused appendages, the labia, and its ectodermal invaginations give rise to the salivary glands.

Identifier: FBbt:00000014
Parent terms: is a gnathal segment
Child terms with annotated genes: embryonic labial segment (16); larval labial segment (11); hypostomal sclerite (23); labial sensillum (33); adult labial segment (42)

Genes whose perturbation gives this phenotype (5):
- gt (giant): gt<YA82> PMID:3082519
- Scr (Sex combs reduced): Scr<7> PMID:1743486; Scr<14> PMID:1743486; Scr<6> PMID:1743486; 6 more
- slp1 (sloppy paired 1): slp1<Δ46G> PMID:7720559
- tsh (teashirt): tsh<hs.PdZ> (heat sensitive) PMID:7925029
- Dfd (Deformed): Dfd<hs.PK> (heat sensitive) PMID:1350559

Further genes annotated to more specific terms (76):
esc, cv-c, l(2)gd1, OtopLa, ppk28, kn, Galphao, Btk, mod, Ir51b, eya, pb, trx, Ir76b, Ir7a, robo2, Dll, kkv, Kap3, hry, Raf, fkh, Poxn, hb, trpl,
Ir94f, Ir25a, odd, tor, Ubx, retn, Gr32a, mam, Obp49a, salm, Gr8a, Gr22f, hh, apt, Gr64a, N, Ir67a, Ir7g, Cpsf160, ftz, TfAP-2, prd, hth, l(2)talc, alka,
Gr5a, zip, exd, TrpA1, spen, Gr22e, gustB, Gr39b, brk, Gr59c, Egfr, ss, stout, Gr9a, dpp, Dipr, tfd, cnc, Gr98a, Ir7c, fs(1)h, Ir56b, aos, wg, Gr33a,
gustA
